Organism: Homo sapiens
Source: KEA3, PhosphoSitePlus 2021 library
Content: substrates from PhosphoSitePlus

Substrates (1):
MAPT

Kinase: TTBK1 (tau tubulin kinase 1)
